CRF8 (AT1G71130)
Arabidopsis thaliana, AGRIS AtRegNet

Confirmed direct targets, PMID 25533953 (2):
AT5G60720, IRX6
